GO term: specific granule
Species: Bos taurus
Database: Gene Ontology annotations
Description: Granule with a membranous, tubular internal structure, found primarily in mature neutrophil cells. Most are released into the extracellular fluid. Specific granules contain lactoferrin, lysozyme, vitamin B12 binding protein and elastase.
Identifier: GO:0042581
Synonyms: secondary granule
Parent terms: is a secretory granule
Aspect: cellular component
Evidence codes: IDA direct assay; IEA electronic annotation; ISS sequence or structural similarity

Genes annotated directly (2):
- DEFB12: located in, IDA PMID:7577957
- LTF (lactotransferrin): located in, ISS (part of neutrophil)

Genes annotated directly: located in, IEA (5):
STXBP2, OLFM4, CLCN3, STX3, STXBP3
